Disease: complex cortical dysplasia with other brain malformations 1
Species: Homo sapiens
Database: Rat Genome Database disease ontology annotations
Description: A complex cortical dysplasia with other brain malformations that has material basis in autosomal dominant inheritance of heterozygous mutation in the tubulin beta 3 class III (TUBB3) gene on chromosome 16q24.3.
Identifier: DOID:0090137
Synonyms: CDCBM1; cortical dysgenesis with pontocerebellar hypoplasia due to TUBB3 mutation
Parent terms: is a autosomal dominant disease; is a complex cortical dysplasia with other brain malformations
Evidence codes: IAGP association of genotype and phenotype

Genes annotated directly (3):
- APC2 (APC regulator of Wnt signaling pathway 2): IAGP from ClinVar PMID:25741868
- TUBB2B (tubulin beta 2B class IIb): IAGP from ClinVar PMID:25741868
- TUBB3 (tubulin beta 3 class III): IAGP from ClinVar; IAGP from OMIM; IAGP from ClinVar PMID:18414213; 4 more
